Organism: Homo sapiens
Source: Harmonizome dataset Allen Brain Atlas Prenatal Human Brain Tissue Gene Expression Profiles
Set type: tissue
Association: gene-tissue associations by differential expression of gene across tissues
Measurement: gene expression by microarray

High expression (1365):
LIMD2, MUL1, NLE1, CLASP1, TBC1D8, DANCR, ERVMER34-1, GRID2IP, PELO, RASL11B, SLC35B4, WDR55, MTF1, SRGAP3, INTS10, GAL3ST3, MGC39545, IQCE, MMP13, MAGEE2, EI24, MRPL10, XRN1, TREH, CBLB,
ING2, ARMCX6, USP46, TSPO, PLXNA4, SUPT20H, ASCC2, ASCL1, PRH2, EPHA6, FERMT2, IQCJ, RAF1, ELK1, TBC1D25, MC5R, MATCAP2, KRT79, TRAPPC3, PEX16, GH2, HDHD3, MANEAL, ADGRG2, QARS,
SETDB1, TRMT1, LOC100129034, ZP3, GNAO1-AS1, PRG3, ST3GAL4, MTFP1, SFXN3, ALDH1L2, ENTPD6, CSGALNACT2, TMEM50A, FAAP20, SEPTIN5, CCDC73, TOR2A, PGD, MMEL1, CCT3, C11orf71, RAP1GDS1, PDXP, TNPO2, RBFA,
TUFM, CTDNEP1, KRTAP26-1, NUDT4, B4GALT3, RPUSD3, LENG1, AKR1A1, GMIP, AFMID, ZNF485, TRAP1, SEMA4C, ALG9, ZNF263, INO80, PAOX, LOC100287728, GRHL2, MAGI2, SLC26A4, CDH24, CFAP57, POLL, BPNT2,
SCYL1, KRTAP10-1, PLPPR5, DAZAP2, MACO1, DBIL5P, QSOX1, MYO1D, EPHX4, PRKCSH, NELL2, CHFR, EIF4B, TRIM39, CREB3, HERC3, ALPL, OR10AD1, LRFN2, LINC01140, OR51E1, CHRNB2, ATIC, KIRREL3, PSMD9,
TRAF4, ANKH, LOXL3, MED26, SNRNP40, NOL12, PXMP4, BRF1, TRIM16L, SH2D4A, SENP3, KHDRBS2, ABCF2, TRIM27, RNF123, TMEM150C, GRWD1, PPFIA2, RALGPS1, HEXA-AS1, THBS1, PLPP6, INHBA, SPATA12, STC1,
KRTAP15-1, SMYD5, CEL, PTCD1, SIAH2, EPHA3, ZNF33B, ENTR1, RABGGTA, PQBP1, THAP1, GPATCH3, EIF1AD, PFKM, MDH2, DTNB, LOC100133299, NKAIN2, EPHA7, SRGAP1, ASB13, ESS2, PWP2, RAD54L2, BCR,
SLC52A2, LOC729603, DPY19L3, KATNIP, ARRB1, HCP5, POM121L1P, RUSF1, TGFBRAP1, SEC24C, RAP2B, KERA, LY6G6E, LPAR2, DYM, GNB1L, GDF9, IKZF5, ZNF407-AS1, KLHL18, LOC100130093, GRAMD1A, CAMK4, MED22, BCL2L15,
DOK5, NUB1, USP26, PTDSS1, ATG13, PPP1R21, KLHL22, WDR25, ERGIC3, VPS33A, NUDCD3, SSBP2, SLC7A6, NYNRIN, ZNF532, TMEM184B, GPR19, SMPD1, KCNH2, BRPF1, PRR3, GGT8P, GRID1, DBNDD1, PRAMEF12,
CD2BP2, CCDC51, TLCD3B, ZBTB6, VPS26B, KAT8, ARRDC1-AS1, GPR21, CNPPD1, PAK5, MED27, EHMT2, KIF3C, VARS2, CYRIA, C12orf42, ZDHHC6, SRGAP2C, KLF8, PTPRN2, SURF1, FCN3, ZKSCAN7, CTSE, PRMT2,
PISD, PIK3CD, ENTR1P2, DHX16, NEO1, FBF1, EIPR1, CORO1A, KRTAP19-5, PRKACA, HTRA2, COLGALT1, RNF38, KIFC3, PPP2R1A, MOB2, FBXL6, WDR74, TRUB2, TBC1D14, BICD1, CCDC149, GMPPB, WNT5B, TIMM17B,
ZDHHC5, IER3, GORASP2, OR2T2, ZDHHC9, FAM220A, GID8, ANKLE2, YDJC, FOCAD, ATP2A3, SSX9P, DPP6, MAGEB16, FBXO6, CACFD1, KLF7, NPLOC4, EXD2, DCHS1, EPS15L1, LINC00921, SLC25A11, RORB, PRPF40B,
CAMSAP3, FEM1A, ACTL10, TCF20, FAM13A-AS1, CYTIP, PRM2, BHLHE40, TAS2R43, FRMD3, SLC35B1, PPP6R2, RSU1, PNKP, OXA1L, GAS7, TRPC4AP, AK9, MIR100HG, ETV3, LINC00470, PGLS, QTRT1, DPYD, IMPDH2,
TSPAN14, STIP1, ABCC1, NCOA1, STARD3, SLC35G4, GNL1, IPO13, ADCY3, MLX, PI4K2A, EIF6, NKAIN1, CRSP8P, POGK, RTL10, RPS6KL1, UCHL3, HMG20A, ARMC6, KLHL35, VIPAS39, DACT1, SLAIN2, C12orf43,
MCOLN1, FAM219B, GNB5, CACTIN, LINC02210, PIP4K2C, CDC16, OR52R1, GPR85, POP5, HEBP2, AKR1E2, XPO5, UNC119, BAP1, BRD9, SUGP1, CATSPERQ, C3orf80, GSS, ARHGEF3, LOC100132356, KRTAP3-3, KYAT1, MS4A13,
SEBOX, CCDC107, CHKB, ADCYAP1R1, ACTR1A, VWA5B2, RBM24, FARSB, KIF16B, ARHGAP23, GAS6, SDHAF4, FLJ30679, LARS2, C1orf216, ADCY6, SLC6A15, OR6C75, MED25, LRRC2, SLC35E1, ANAPC2, COMMD7, CNOT10, ALG12,
RBL2, RAB24, NDEL1, EIF2B2, ACVR1C, GPRIN3, NRAS, CHST15, TRAPPC1, DCN, DPYSL2, FAM32A, CCDC28B, SCAMP3, CARS2, MPI, MACROD1, TSC1, CUEDC2, MFSD2A, PTPRK, CDHR3, MCUR1, CDIPT, CHST11,
E4F1, NUP88, MTCH2, PEX6, EEF1G, ZMYND8, FARSA, TNPO3, OR8K5, LRFN4, ZNF581, AUP1, BACH2, ARMC7, SYT13, COQ9, TOMM20, GOLGA2P10, ANTKMT, TUBB, AP1M1, CNIH2, PREB, SLC44A5, KDM4C,
CSKMT, TRPC4, UBP1, RBM19, ZNF667, WDR13, LIPE, FKBP1A, SIRAL1, CRACD, LRRC26, PCIF1, GNAI1, CSRNP2, SLC12A6, RNF113A, TMEM51-AS1, ZNHIT2, LOC148709, H2BW2, OR4M1, CDK5R1, HYOU1, TMEM86A, KIF21B,
ELP3, ATOH7, STK31, ZNF121, PPME1, PPP1R10, REC8, LOC100130331, TKT, MEAK7, THRB, ADD2, CENPBD1P, TMEM222, ANKFY1, SCAF4, RHCG, USP10, SLC2A6, KRTAP6-2, PMVK, RNF24, EEF2, ASTL, SMPDL3A,
CCAR2, PARP16, TANGO2, EXOC2, MAGEA5P, AKT1S1, RAP2A, KLHL4, ZNF441, FAAH, VPS33B, FAN1, PNO1, CCNQP1, HEXD, LINC00294, EML1, GTF2H4, STXBP1, YIPF3, PTP4A1, EGLN2, YRDC, STX5, EEFSEC,
FLAD1, ST3GAL3, TMEM89, SRGAP2, KCNK7, NEIL1, AP3S1, KRTAP4-4, HTR3B, SERPINI1, VPS18, ACTB, TIGAR, ASB6, GSTA4, SCFD2, SSX2B, MIR205HG, C22orf31, MARCKSL1, MGC45800, POTEKP, NEU1, FGF22, DDX39B,
ELMO1, MMS19, FRAT2, RTN2, CEP170P1, UCK2, CRMP1, AP4M1, DGAT2L6, PIP4P1, FIBP, SLC75A1, DPH2, CYB561D2, BCL2, DEDD, UFM1, SHISA5, PPP5C, TMPPE, KLRG1, GATB, KLHL26, ABHD18, FABP7,
SLC19A1, DHX30, ACSS2, MRPL45, MAN1B1, SPO11, AFAP1, SGSM3, DDX19B, OR5D14, OGFOD1, TPRXL, ADORA1, KCTD5, ODAPH, POTEM, MBLAC2, NARF, RUSC1, TDRP, ZNF32, KRT32, COQ6, SPATA2, DDX49,
NSG1, GUCY2D, MAN2B2, DCTN2, NAA60, PIAS4, YARS1, SH3BP2, MIR137HG, SLC35H1, H2BW4P, NOB1, GNMT, CTTNBP2NL, CRIPAK, CYP2R1, EXOSC4, RPL15, HSP90AB1, ART4, RNF31, H3Y1, VAPB, LOC391334, TRAPPC4,
LETMD1, SNX32, PLA2G2C, TTLL1, IGFBP2, WDR45, SRFBP1, ZFAND2B, NCS1, TKFC, LOC284837, ATP9A, PRKAR1B, MAPK11, SLC45A1, ATP13A1, TUB, THAP7-AS1, PHLDB1, FBXO42, IMP4, RAB28, COQ4, MARK3, ASB10,
SDHAF2, GIPC2, THG1L, PCDH8, TBCB, NFRKB, PCLO, CSMD2, AKAP4, ERAL1, MUC5AC, PNPLA2, LYPLA2P1, TMED1, TRAPPC11, SERPIND1, KAT14, KRTAP13-1, SEC22C, LINC00526, EMILIN1, DCAF8, CTPS1, DHPS, APBA1,
XRN2, CCT7, TESK1, PCSK7, TDRKH, TMCO6, HECTD4, KRTCAP3, DALRD3, TAFA2, RHOU, ZNF510, IL34, MRRF, PPEF1, CAMK1, SUGP2, TMEM183A, KCTD2, CCND3, MS4A2, KMT2B, TINAG, ARMH3, RSPH9,
SEMA3F, SLC41A3, KIDINS220, SLC26A4-AS1, ABLIM1, SNHG15, NAGPA, ANKRD34A, MED12, COP1, RAD51D, SLC6A6, MASP2, EIF3C, ZNF418, CLDN6, CSNK2B, FAHD1, TOP6BL, C4orf50, DHX34, LSM4, ADCK2, DNAH17, HDAC5,
MAPK8IP2, EXOSC5, TUT4, ASXL1, PPRC1, KCTD7, ARRB2, ZNF512, RNPEPL1, RABAC1, BLOC1S3, CNRIP1, STK11, SLC45A3, BZW1, SPPL3, SLC45A4, ZNF414, NTN3, ACTL6B, RHNO1, ZC3H13, USP9X, NELFB, SEC14L1,
ARHGEF2, LOC284600, TAS2R5, RASL10A, ZNF133, BCL7A, PPIL2, C15orf61, LETM1, FAM135A, TAFA1, YY1AP1, STK4, OSBPL8, DLGAP1, DDX41, GRAP2, APBB3, LINC00239, B3GALT2, POLD2, FNTB, PPTC7, RPL7A, SLC25A29,
SRPRB, ZDBF2, MIR4453HG, LINC00313, RPUSD2, SHISA2, EXD3, PAQR4, DNMT1, EIF4A1, CHP1, PAK4, NTRK3, CUTALP, GGA1, TRPV5, TRIM16, NUAK2, LOC100130100, INKA1, B4GALT7, VARS1, MUM1, CSK, ZDHHC18,
PNMA6A, ZNF57, LIN7A, ZNF142, GRIK5, USP9Y, AGAP3, CLASP2, FSCN1, LOC407835, FAM218A, TEX13B, TRIM65, SLC25A26, CSNK2A1, MRM1, CCL13, EXOSC1, CD99L2, RBM15B, DEDD2, AMMECR1L, UBE2QL1, CTU2, IGF2BP2,
MRPL43, KLHL25, PLEKHG5, TBCC, HEATR5B, LMOD3, MTHFSD, ACLY, CEP89, PDK1, NOA1, MYLIP, STMN4, YWHAH-AS1, FLJ45513, ALKAL2, LMBR1L, SULT4A1, HERC1, ZFYVE19, ZNF428, NHEJ1, CHD5, NPY, NR5A1,
PI4KA, EIF4A1P6, PKD1P1, TNKS2, UBE2G1, PTGES2, CHD3, SC5D, SNIP1, GFOD1, SLX1A, RPL10P1, RHOV, RFXAP, DLG4, MARS2, IFNLR1, PCDHB9, MTRR, PIK3R2, UTP6, CTNNBIP1, GBA2, ZBTB18, NXF5,
FOXE3, LRRC61, SEPHS2, CCDC24, ARFIP2, DRD3, LOC100294391, PTPRT, EXO5, ABL2, TAF1L, FLRT2, KCNK9, TEKT2, IDH3B, EIF4EBP1, EIF2B4, R3HDM4, PAK2, ACTG1P4, ZFTRAF1, TINF2, SMARCA4, NFKBIL1, NLN,
ZUP1, RYR2, ZNF551, PWP1, DDRGK1, CTBP1-DT, CYP1B1-AS1, ZNF41, ZNF366, PIGS, THBS2, P2RY11, ATXN7L1, NCAM1-AS1, VPS72, DGUOK, FCHSD1, FTSJ1, TWF2, UFSP1, MCEMP1, HAUS2, HHLA2, NUDT4B, VPS45,
INTS15, PITX1, IGBP1, LRRN3, WDR46, MLLT11, MED8, EIF4A1P4, KCNJ15, MED16, ANLN, ID2, DNAAF9, PDCD2L, CNPY4, SAP130, POLR3E, BMERB1, CYB5D1, DUSP2, STMN1, TMEM121, HSPA8, TMEM95, DHCR7,
MUC12, ITIH4, GANC, ADCYAP1, FFAR1, CYTH2, MOCS2, DIP2C, PTOV1, SETD3, DHDDS, ACTN2, RNF152, GHRL, TUBBP6, LINS1, NLRP2, GLRA2, SCAND2P, CD2, ST3GAL6, LINC01530, CEBPE, RAB33A, SAT2,
SCAP, HDHD5, WDR6, ZNF296, TOR1A, FAM20C, CLPS, PCGF2, ZNF821, RFX3, SH3BGR, SUN2, MAP3K12, CNTN2, MEF2C, RNF150, ARHGAP21, TMEM198, PRKCZ, RPL4, TMEM139, LOC100133920, ATP8A2, AKT1, UNC13B,
MAP6, KARS1, NTSR1, PICK1, NAGK, KREMEN1, TMEM25, ZNF628, FLJ38379, PTPRD, NTAQ1, ZNF778, YWHAE, SAC3D1, OR5M9, RRP12, OR51G1, GPRIN1, GALE, WNT7A, PSMD10, GPR31, GPHRB, CDC42SE1, LSM10,
ADAT1, MRPS2, EIF2B5, OTUB1, TUBB3, PCDHB14, RSKR, LRRC28, ZNF81, BAGE4, COPE, VPS37C, MPZL1, UNC5A, CD163L1, SDHB, INO80E, PMS2P9, CAP2, ZBTB9, HSD17B7, NCOA4, TMEM115, TMEM203, LHFPL6,
TRAF6, HTR1A, POP7, GTPBP2, REX1BD, ACTBL2, RPP21, CADM3, NT5M, KHK, WDR83OS, PDILT, MIEN1, ATP5F1A, BORCS8-MEF2B, CYP2F1, SDHA, INTS4, TAGLN3, NPR2, TADA2B, FCRL3, RAB11FIP4, RNPEP, PDAP1,
TRIAP1, LNX2, ENDOG, VPS53, EPB41L3, RAB3C, SLC33A2, ASPN, TALDO1, PRRC1, TAAR2, KCNRG, VPS13B, RNF180, LRP11, LAMTOR1, ASAH1, OR8G2P, PALM, RPUSD4, LEO1, ATP6V0E2-AS1, TAX1BP3, ZNF74, NIBAN3,
RRP36, THOC5, OTUD4, DBNL, GRHL1, CPOX, LOC100128416, CELSR3, LOC284009, DECR2, SREBF2, TBCK, ZNF583, ARHGDIA, VPS28, CCDC186, HSF2, ZSWIM8, FKBP4, AFF3, TAF9B, VSIG10L, KDM2B, VCAN, SIAH1,
POM121L8P, ZFTA, SLC25A1, RANBP3, GPAT4, EPRS1, ASCL2, MIF4GD, MPG, PAK1, PFN3, RER1, TTYH3, RNF25, DUSP18, USP5, LOC728743, ANKRD34B, CTU1, ZNF185, PRMT7, PRPF6, INPP5K, ADARB1, HMGN3-AS1,
NMRK1, LRWD1, MIEF2, GPR157, PLPPR3, FST, MTMR14, CFL1, TIMM44, DKKL1, KLHL8, SOS1, MBIP, CYP2W1, PPT2, CCNQ, ZMYM3, BBS9, ADRM1, GDAP1L1, NSFL1C, KLHL32, ADGRG6, HDDC3, XRRA1,
ZDHHC20, SLC1A4, ZNF211, NME1, ZNF281, AKT3, BCS1L, DCX, LRRC3, LGALSL, BYSL, FAM89B, OSBP, PXYLP1, DOHH, EIF2AK1, SPSB3, CMTM4, SLC20A2, GTPBP3, SUPT5H, DCAF1, RAB8A, C7orf25, VMA22,
HEXIM2, OSR1, GPR22, LIMS3, ATCAY, DNAJC14, PPP3CC, TP53RK, FAM110A, CCZ1, ZNF552, RNF5, NXF2, MLST8, TMEM81, NEK6, DPP3, DDX5, GGA3, TYRP1, NOMO2, GMDS, LOC554206, ANKRD13D, PPP3CA-DT,
LOC90784, ANAPC5, COTL1, OR11H1, MIDEAS, DCAF4, ZFP14, AP2S1, KLF10, CATSPER2, GATA4, SLC22A12, CSN1S1, PTGDS, CLOCK, OR2B11, THNSL1, OR4K2, UBE2L6, UBQLN1, RPLP0P2, INTS12, ZNF585A, MPND, PICALM,
HM13, UTP25, LCOR, LRRC4B, INO80B, HCN3, PAQR3, SERP2, JMJD7, EIF3LP3, TTC28, LYPLA2, HS3ST2, VPS16, WDR59, SIN3B, EIF3L, EDEM2, SLBP, CCDC142, AKAP1, POLR3A, TSTD1, MFSD6L, NT5DC3,
NPM3, TIPE1, MGAT4B, PRPSAP2, GPS1, OR8B2, MDN1, PTPN5, TXNL4B, RPL28, POLR3H, HOXB13, PPP1R15B, ZNF747, CDC5L, ALKBH8, PPIEL, EXOC4, GAPDH, UGT3A1, TXNRD1, SCNN1B, MYCN, ADPRS, HYAL2,
SLC35D4, ACKR5, RRP9, ORMDL1, PPIA, LOC388955, ERCC3, SATB2, UVRAG, BLVRA, MYT1L, LRATD1, LOC646670, CATSPER4, SLC16A7, RMND5B, WASH2P, POLR3F, ZNF436, ZDHHC16, POTEJ, ACD, ZDHHC3, PVT1, GSPT1,
MPV17L, NIPA2, TNFSF14, ST3GAL2, AGXT2, CMTR1, CIAPIN1, G6PC1, HRH2, PER2, RALB, SNX7, WDCP, SLC39A3, C19orf47, LOC649305, DEFB115, VWDE, LOC100132005, LOC145783, GDI1, RAB3A, NDST2, SHANK1, GMPPA,
NKAPL, KLHL36, MON1A, RAB40AL, WRAP53, ANKZF1, PELI2, RBCK1, AKR7A2P1, HLA-DOB, ITPR1, PEX5L, DDX56, RTF1, RBM4

Low expression (252):
DDIT4 FGF14-AS2 ITPRID2 DTL TMEM229A CBR3 CKAP2 SPEF2 POFUT3 ALDH6A1 CENPN PLCH1 TSPAN12 INPP4B PHF19 IFT25 SPICE1 TNFRSF19 MNS1 NBR2 MAP3K5 CMTM5 PSRC1 E2F2 GLDC
PBLD CHEK2 TACC3 ADORA2B HEXB PRR11 VGLL3 CARMIL1 DDAH1 MEIS3P1 ABTB2 CPNE8 POFUT2 CXXC5 CDT1 MTAP ANGPT1 HTRA1 C2orf92 ESCO2 CBLN2 FSTL5 RACGAP1 METRN ASIC4
KAT2B RRM2 NXT2 HSPB2 RARRES2 MYLK CDH7 S100A6 AGT GKAP1 EPHB3 CMC1 CDC14A PCBD1 DSN1 NMB CLMB HS6ST2 PDLIM5 FAM167A MTMR10 HEG1 CHEK2P2 BTBD17 GBP7
OPLAH NMNAT1 NMU RIBC1 HMGB2 RAB42 EVI5 LOC100272217 NDUFAF8 PPARA ANOS1 RBPMS2 KIF4A LRP4 CCDC160 RFTN2 TLCD1 PROX1 SGO1 EXO1 INHBB SGCD CAPS2 LOC392145 ARAP2
KIF15 TMEM54 KCTD8 CLCN5 TRAF3IP2 NSUN7 IL6ST LAMC2 SERPINB6 TNC RAB31 FSTL4 ERCC6L NKAIN4 MPP7 CA8 KLRC1 RBAKDN TOM1L1 TJP1 TRPV2 GLI2 EDNRB NRP1 TBC1D1
MIR99AHG CIT FOS SPCS3 RAD51AP1 SSPN S1PR1 CRYL1 TF LITAF TIMP4 CLEC2B ERMAP GYG2 FBLN7 CDKN2C SDSL GFAP FKBP10 ELN LRIG1 PAX6 ECT2 MCM10 ARHGAP19
PARPBP SPC25 TTC12 CDC6 RNF135 CNKSR3 TRIM22 PARP9 NCAPH SLC40A1 ELP4 ECI1 CAST ROM1 CENPM FOLH1B ZNF114 ARHGAP12 RADX NR2C1 SHD HRK LINC00689 CFAP144 COL4A6
CENPK CCDC198 LAMA1 MT1E PARP4 KIAA1958 DZIP1 IRF2 IFIT1 EFEMP2 CASP7 MT1M TP53I3 RINL ARHGEF26 PAM TLE6 LOC439933 LTBP1 CDCA2 HHIP-AS1 ARID5B C1RL IFT88 GBP4
EGFL6 NT5DC1 LOC150519 MBNL3 CIP2A DIAPH3 FBXO5 PGAP1 SERTAD4 COL21A1 E2F8 KCNN3 FIGNL2 DPP7 PCLAF SGO2 TIMP3 RGS13 EFHD2 NXPH2 DUSP10 LOC642441 COLQ GMNN LIMS2
FANCD2 SPOCK2 CMC2 FERMT1 ZNF219 COX14 STK33 CFAP45 FHOD1 GGACT PKMYT1 YAP1 CDK1 KANSL1-AS1 FOLH1 PTPRJ NUF2 FAM114A1 PIH1D2 GAB1 DIPK1C MORC4 SGSH C10orf67 TRPS1
PHLDB2 ASF1B

Gene list: outer CP in caudal midinferior temporal cortex (area TF)
